# hsa-miR-19b-1-5p

Organism: Homo sapiens
Source: Harmonizome dataset MiRTarBase microRNA Targets
Set type: microRNA
Association: target gene-microRNA associations from low-throughput or high-throughput microRNA targeting studies
Measurement: association by data aggregation

Genes (7):
CCND1, KDR, ITGB8, CASP8, FGFR2, DNAH8, ZDHHC6

Link: http://mirtarbase.mbc.nctu.edu.tw/php/detail.php?mirtid=MIRT006279
